# hereditary spastic paraplegia 15

Organism: Homo sapiens
Source: GenCC gene-disease validity submissions

Genes (1):
- ZFYVE26 (zinc finger FYVE-type containing 26): strong (autosomal recessive, Labcorp Genetics (formerly Invitae)) PMID:11342696 PMID:17661097; definitive (autosomal recessive, Myriad Women's Health); supportive (autosomal recessive, Orphanet) PMID:18394578 PMID:19805727; definitive (autosomal recessive, G2P) PMID:11342696 PMID:17661097; 1 more

Identifier: MONDO:0010044
